# FUBP3 (far upstream element binding protein 3)

Organism: Homo sapiens
Source: TFLink, small- and large-scale evidence

Targets (1):
- FGF9 (fibroblast growth factor 9)
